Relations of Homo sapiens NLGN1 in curated interaction databases, through Pathway Commons

NLGN1 interacts with ABI2 (IntAct) [PMID 24439376]; ACSBG1 (IntAct) [PMID 24502978]; ADCY9 (BioGRID) [PMID 33961781]; AHSA1 (IntAct) [PMID 24502978]; ATAD2 (IntAct) [PMID 24502978]; B3GAT1 (BioGRID) [PMID 34079125]; B3GAT3 (IntAct/BioGRID) [PMID 28514442]; BRK1 (IntAct) [PMID 24439376]; CD247 (IntAct) [PMID 24502978]; CFLAR (IntAct) [PMID 24502978]; CYFIP1 (IntAct) [PMID 24439376]; DHX9 (IntAct) [PMID 24502978]; DLG2 (BioGRID) [PMID 9278515]; DLG3 (BioGRID) [PMID 9278515]; DLG4 (IntAct/BioGRID/HPRD) [PMID 9278515, 11937501, 30864948]; DNASE1L3 (IntAct) [PMID 24502978]; DNHD1 (IntAct) [PMID 24502978]; EDDM3A (BioGRID) [PMID 33961781]; EEF1G (IntAct) [PMID 24502978]; EIF5A (IntAct) [PMID 24502978]; EWSR1 (IntAct) [PMID 24502978]; GJD3 (BioGRID) [PMID 34079125]; GPIHBP1 (BioGRID) [PMID 33961781]; H2AZ2 (IntAct) [PMID 24502978]; H4C1 (IntAct) [PMID 24502978].
NLGN1 interacts with H4C11 (IntAct) [PMID 24502978]; H4C12 (IntAct) [PMID 24502978]; H4C13 (IntAct) [PMID 24502978]; H4C14 (IntAct) [PMID 24502978]; H4C15 (IntAct) [PMID 24502978]; H4C16 (IntAct) [PMID 24502978]; H4C2 (IntAct) [PMID 24502978]; H4C3 (IntAct) [PMID 24502978]; H4C4 (IntAct) [PMID 24502978]; H4C5 (IntAct) [PMID 24502978]; H4C6 (IntAct) [PMID 24502978]; H4C8 (IntAct) [PMID 24502978]; H4C9 (IntAct) [PMID 24502978]; HNRNPA3 (IntAct) [PMID 24502978]; HNRNPH1 (IntAct) [PMID 24502978]; HNRNPU (IntAct) [PMID 24502978]; IQANK1 (IntAct) [PMID 24502978]; KRAS (BioGRID) [PMID 34079125]; LLCFC1 (BioGRID) [PMID 33961781]; LRPPRC (IntAct) [PMID 24502978]; MACROH2A1 (IntAct) [PMID 24502978]; NAP1L1 (IntAct) [PMID 24502978]; NCKAP1 (IntAct) [PMID 24439376]; NLGN3 (IntAct/BioGRID) [PMID 28514442, 33961781]; NOLC1 (IntAct) [PMID 24502978].
NLGN1 interacts with NRXN1 (BioGRID/HPRD) [PMID 8576240, 12796785, 14522992]; NRXN2 (BioGRID) [PMID 8576240]; NRXN3 (BioGRID) [PMID 8576240]; NUP205 (IntAct) [PMID 24502978]; PCDH10 (IntAct) [PMID 24439376]; PWP2 (IntAct) [PMID 24502978]; RAB1A (IntAct) [PMID 24502978]; RALY (IntAct) [PMID 24502978]; RALYL (IntAct) [PMID 24502978]; RIC1 (IntAct) [PMID 24502978]; SEMA4B (BioGRID) [PMID 33961781]; SLC25A5 (IntAct) [PMID 24502978]; TNFSF18 (BioGRID) [PMID 33961781]; TRADD (IntAct/BioGRID) [PMID 30561431]; WASF1 (IntAct) [PMID 24439376].
NLGN1 is affected by calcium(2+) (IntAct) [PMID 14681455, 16242404, 17582332, 18006501, 18084303, 18093522 and 4 more].
NLGN1 is in a complex with NRXN1 (IntAct/CORUM) [PMID 14681455, 16242404, 17582332, 18006501, 18084303, 18093522 and 5 more].